Organism: Homo sapiens
Source: Probes & Drugs

Targets (16):
- ACHE (acetylcholinesterase (Yt blood group)): biochemical pActivity 5.41
- ADORA3 (adenosine A3 receptor): biochemical pActivity 5.7
- ADRA1A (adrenoceptor alpha 1A): cellular pActivity 5.83
- ADRA2A (adrenoceptor alpha 2A): biochemical pActivity 4.93
- ALKBH5 (alkB homolog 5, RNA demethylase): biochemical pActivity 6.85
- CHRM1 (cholinergic receptor muscarinic 1): cellular pActivity 5.2
- CHRM2 (cholinergic receptor muscarinic 2): biochemical pActivity 5.56
- DRD1 (dopamine receptor D1): biochemical pActivity 5.28
- DRD3 (dopamine receptor D3): biochemical pActivity 5.22
- FTO (FTO alpha-ketoglutarate dependent dioxygenase): inhibitor; drug target
- HTR1A (5-hydroxytryptamine receptor 1A): biochemical pActivity 5.78
- NQO1 (NAD(P)H quinone dehydrogenase 1): biochemical pActivity 4.6
- OPRM1 (opioid receptor mu 1): biochemical pActivity 5.27
- SLC6A2 (solute carrier family 6 member 2): biochemical pActivity 5.15
- SLC6A3 (solute carrier family 6 member 3): biochemical pActivity 5.02
- SLC6A4 (solute carrier family 6 member 4): biochemical pActivity 5.65

Compound: BISANTRENE
